Compounds and their targets, Probes & Drugs
Organism: Homo sapiens

PD232147: KMT2A (biochemical pActivity 4.75); MEN1 (biochemical pActivity 4.75)
WAY-334519: KMT2A (biochemical pActivity 4.75); MEN1 (biochemical pActivity 4.75); ALDH1A1 (biochemical pActivity 4.75)
WAY-326771: KMT2A (biochemical pActivity 4.75); MEN1 (biochemical pActivity 4.75); MAPT (biochemical pActivity 4.4)
SN 2: KMT2A (biochemical pActivity 4.75); MEN1 (biochemical pActivity 4.75); MCOLN3 (activator; biochemical pActivity 5.96; cellular pActivity 5.75)
WAY-304410: KMT2A (biochemical pActivity 4.75); MEN1 (biochemical pActivity 4.75); NPC1 (biochemical pActivity 6.05)
PD120229: KMT2A (biochemical pActivity 4.8)
PD230355: KMT2A (biochemical pActivity 4.8)
HEXADECYLAMINE: KMT2A (biochemical pActivity 4.8); MEN1 (biochemical pActivity 4.8)
WAY-334237: KMT2A (biochemical pActivity 4.8); MEN1 (biochemical pActivity 4.8)
PD231571: KMT2A (biochemical pActivity 4.8); MEN1 (biochemical pActivity 4.8); ALDH1A1 (biochemical pActivity 4.4)
ELOVL6-IN-3: KMT2A (biochemical pActivity 4.8); MEN1 (biochemical pActivity 4.8); ELOVL6 (cellular pActivity 6.54)
PD233624: KMT2A (biochemical pActivity 4.8); MEN1 (biochemical pActivity 4.8); RXFP1 (biochemical pActivity 5.55)
WAY-351799: KMT2A (biochemical pActivity 4.85)
PD159649: KMT2A (biochemical pActivity 4.85)
PD232979: KMT2A (biochemical pActivity 4.85); AMPC (biochemical pActivity 5.35)
PD233154: KMT2A (biochemical pActivity 4.85); MEN1 (biochemical pActivity 4.55)
PD005140: KMT2A (biochemical pActivity 4.85); MEN1 (biochemical pActivity 4.85)
WAY-615672: KMT2A (biochemical pActivity 4.85); MEN1 (biochemical pActivity 4.85)
PD227086: KMT2A (biochemical pActivity 4.85); MEN1 (biochemical pActivity 4.85)
PD230952: KMT2A (biochemical pActivity 4.85); MEN1 (biochemical pActivity 4.85)
ML133 Analog: KMT2A (biochemical pActivity 4.85); MEN1 (biochemical pActivity 4.85); FBA (biochemical pActivity 4.55)
SERTRALINE HYDROCHLORIDE: KMT2A (biochemical pActivity 4.85); MEN1 (biochemical pActivity 4.85); TGR (biochemical pActivity 4.4)
ML406: KMT2A (biochemical pActivity 4.85); RORC (biochemical pActivity 4.45)
TOSUFLOXACIN: KMT2A (biochemical pActivity 4.85); SKA (biochemical pActivity 6.53)
WAY-335280: KMT2A (biochemical pActivity 4.85); TSHR (biochemical pActivity 4.6); POLB (biochemical pActivity 4.1)
WAY-297603: KMT2A (biochemical pActivity 4.9)
WAY-276367: KMT2A (biochemical pActivity 4.9); ALDH1A1 (biochemical pActivity 6.65)
AI312104: KMT2A (biochemical pActivity 4.9); HSF1 (cellular pActivity 4.16)
WAY-359051: KMT2A (biochemical pActivity 4.9); KDM4E (biochemical pActivity 4.55); ALDH1A1 (biochemical pActivity 4.4)
PD227050: KMT2A (biochemical pActivity 4.9); MEN1 (biochemical pActivity 4.9)
CHLORPYRIFOS-METHYL: KMT2A (biochemical pActivity 4.9); MEN1 (biochemical pActivity 4.9); FFP (biochemical pActivity 4.65)
WAY-340705: KMT2A (biochemical pActivity 4.95)
PD120715: KMT2A (biochemical pActivity 4.95)
PD233982: KMT2A (biochemical pActivity 4.95)
PD027667: KMT2A (biochemical pActivity 4.95); MEN1 (biochemical pActivity 4.95)
PD162860: KMT2A (biochemical pActivity 4.95); MEN1 (biochemical pActivity 4.95)
PD226812: KMT2A (biochemical pActivity 4.95); MEN1 (biochemical pActivity 4.95)
PD229684: KMT2A (biochemical pActivity 4.95); MEN1 (biochemical pActivity 4.95)
WAY-303862: KMT2A (biochemical pActivity 4.95); MEN1 (biochemical pActivity 4.95); ALDH1A1 (biochemical pActivity 4.55)
PD226764: KMT2A (biochemical pActivity 4.95); MEN1 (biochemical pActivity 4.95); FTL (biochemical pActivity 5.5)
